Organism: Homo sapiens
Source: Enrichr library DisGeNET
Set type: genes associated with a disease
Resource: https://www.disgenet.org

Genes (32):
MIR139, HLA-A, TGM1, ABCA4, EPAS1, TYRP1, KCNJ11, TBC1D9, IL6, RELA, ALOXE3, ABCB6, PRSS8, JAG1, MGMT, FGFR2, NRAS, LIPN, NIPAL4, CD38, CAPN1, ABCB1, ABCA12, CST6, ABCG2,
CYP4F22, ALOX12B, SOX10, CTSD, SULT2B1, SDR9C7, B2M

Gene list: Harlequin Fetus
